# PD085970

Organism: Homo sapiens
Source: Probes & Drugs

Targets (9):
- CCNA2 (cyclin A2): biochemical pActivity 6.25; cellular pActivity 6.1
- CCNA1 (cyclin A1): biochemical pActivity 6.25; cellular pActivity 6.1
- CDK7 (cyclin dependent kinase 7): biochemical pActivity 7.04
- CDK1 (cyclin dependent kinase 1): cellular pActivity 6.88
- CDK9 (cyclin dependent kinase 9): biochemical pActivity 8.15; cellular pActivity 8.0
- CDK2 (cyclin dependent kinase 2): biochemical pActivity 6.25; cellular pActivity 6.1
- CCNB1 (cyclin B1): cellular pActivity 6.88
- CCNH (cyclin H): cellular pActivity 7.19
- CCNT1 (cyclin T1): biochemical pActivity 8.15; cellular pActivity 8.0
